# Prolactinoma

Organism: Homo sapiens
Source: Harmonizome dataset DisGeNET Gene-Disease Associations
Set type: disease
Association: gene-disease associations curated from genetic association studies
Measurement: genetic association by data aggregation from genome-wide association and other genetic association studies

OMIM mapping confirmed by DO. [SN]. (Human Disease Ontology, DOID_5394)

Genes (173):
ACVR1C, AIP, AKT1, ALDH1A1, APCS, ARRB2, ATG7, AVP, BMP4, BRD2, CA1, CCND1, CDH1, CDH23, CDKN1A, CDKN1B, CDKN2A, CDKN2B, CDKN2C, CEBPD, CHGA, CIB1, CNTN3, CRABP1, CYP19A1,
DCTN6, DRD2, E2F1, EGFR, EGR1, EIF4EBP1, EIF6, EPHB2, ERAL1, ERBB2, ERBB3, ERBB4, ESM1, ESR1, FGF2, FGF23, FGF4, FGFR1, FLNA, FOS, FOXO1, FSHB, GAPDH, GDNF, GH1,
GHRHR, GNAS, GPR101, GSTM1, HMGA2, HPGD, HSD17B7, HTN3, IFI27, IGF1, IHH, IL6, IL6ST, KLK1, KLRC4-KLRK1, KLRK1, LGALS3, LHB, LIF, LIFR, LRP2, LRPPRC, MACROD1, MAPK1, MDM2,
MEN1, MGAM, MGMT, MIB1, MITF, MKI67, MLH3, MLKL, MMP2, MMP9, MOCOS, MPRIP, MR1, MSH6, MTOR, MYC, MYCN, NDRG2, NEUROD1, NGF, NGFR, NMB, NOTCH1, NPDC1, NPY,
NPY5R, NRG1, NTRK1, OMP, PADI4, PCNA, PDGFA, PGAM5, PIK3CA, PIK3CB, PIK3CD, PIK3CG, PITX2, POMC, POU1F1, POU5F1, POU6F2, PPARA, PPARG, PRB3, PRDM2, PREB, PRKAR1A, PRL, PRLR,
PSMD9, PTGS2, PTPRF, PTTG1, QTRT1, RERG, RIPK3, RWDD3, RXRG, SDHA, SDHB, SI, SKP2, SLC20A1, SMAD3, SMAD7, SMCP, SNAP25, SOX2, SST, SSTR1, SSTR2, SSTR5, STAT5A, STAT5B,
STH, SULT2A1, TGFB1, TGFB3, TGFBR2, TGM2, TH, TICAM2, TMED7, TMED7-TICAM2, TMEM67, TNFRSF11B, TNFSF11, TP53, TPT1, TRH, TRHR, TYRP1, USP14, VEGFA, XBP1, ZC4H2, ZNRD2

Link: https://www.disgenet.org/browser/0/1/0/C0033375
